Organism: Macaca mulatta
Source: Gene Ontology annotations
Aspect: molecular function
Evidence codes: IEA electronic annotation

Genes annotated directly (1):
- KCNK3: enables, IEA

GO term: open rectifier potassium channel activity
Enables the transmembrane transfer of a potassium ion by an open rectifier voltage-gated channel. An open rectifier current-voltage relationship is one in which the direction of rectification depends on the external potassium ion concentration.
Identifier: GO:0005252
Parent terms: is a voltage-gated potassium channel activity
